Disease: Nevus
Species: Homo sapiens
Database: DisGeNET, all sources
UMLS: C0027960
Class: Neoplastic Process

Score 0.3 or more (2):
- PLA2G6 (phospholipase A2 group VI)
- MTAP (methylthioadenosine phosphorylase)

Score 0.1 to 0.3 (32):
- MC1R (melanocortin 1 receptor)
- CDKN2A (cyclin dependent kinase inhibitor 2A)
- BAP1 (BRCA1 associated deubiquitinase 1)
- TERT (telomerase reverse transcriptase)
- CDKN2B (cyclin dependent kinase inhibitor 2B)
- HRAS (HRas proto-oncogene, GTPase)
- MITF (melanocyte inducing transcription factor)
- NID1 (nidogen 1)
- CDK4 (cyclin dependent kinase 4)
- PTEN (phosphatase and tensin homolog)
- POT1 (protection of telomeres 1)
- AKT1 (AKT serine/threonine kinase 1)
- ATP5F1D (ATP synthase F1 subunit delta)
- BRAF (B-Raf proto-oncogene, serine/threonine kinase)
- CDC42 (cell division cycle 42)
- CHRNG (cholinergic receptor nicotinic gamma subunit)
- H1-4 (H1.4 linker histone, cluster member)
- MGMT (O-6-methylguanine-DNA methyltransferase)
- TRIM37 (tripartite motif containing 37)
- MYH3 (myosin heavy chain 3)
- PIK3CA (phosphatidylinositol-4,5-bisphosphate 3-kinase catalytic subunit alpha)
- PRKAR1A (protein kinase cAMP-dependent type I regulatory subunit alpha)
- PTPN11 (protein tyrosine phosphatase non-receptor type 11)
- SOS1 (SOS Ras/Rac guanine nucleotide exchange factor 1)
- TP63 (tumor protein p63)
- MAFF (MAF bZIP transcription factor F)
- TERF2IP (TERF2 interacting protein)
- ASXL2 (ASXL transcriptional regulator 2)
- HDAC8 (histone deacetylase 8)
- ACD (ACD shelterin complex subunit and telomerase recruitment factor)
- MED25 (mediator complex subunit 25)
- CYP26C1 (cytochrome P450 family 26 subfamily C member 1)

Score below 0.1, mostly text-mined (91):
NRAS, TP53, MLANA, IRF4, CSE1L, CTNND1, EDN1, FGFR3, KIT, KITLG, BCAR1, HSDL1, KHDC3L, NLRP7, TMX2-CTNND1, H3P10, PARP1, ALCAM, BAD, BCL2, MS4A1, CDK6, CDKN1A, CTNNB1, GADD45A,
DDIT3, NQO1, DMBT1, DNM1, DSG2, ELAVL2, ERBB2, ETS1, EZH2, FGF2, GALK1, GJB2, GNAQ, HCCS, HCL2, HSPB1, HSPB2, IFN1@, IFNA1, IFNA2, IFNA13, IFNA17, IL1B, IL10, IL18,
LRP2, CITED1, MYC, NGFR, NOS2, OCA2, PAX3, PAX4, PAX9, PCNA, PKD1, PPARG, HTRA1, PTCH1, RAF1, RAG2, RHCE, SUMO3, TLR4, XRCC3, COIL, HSPB3, CLOCK, MRPL28, SUB1,
CARD8, SYNE1, PRAME, NXT1, ERVW-1, NSDHL, IL23A, KRT20, CLPTM1L, AMN, REXO6P, SASS6, RTL1, MIR373, AD12, H3P9
